Pathway: xylitol degradation
Species: Saccharomyces cerevisiae
Database: YeastCyc, ConsensusPathDB

Genes (2):
XKS1, XYL2
